# PMC3669416-pone.0064838.s001.xls-mHTT-RAG1 RAG1

Organism: Homo sapiens
Source: Enrichr library Rummagene transcription factors
Set type: gene sets mined from supplementary tables of open-access papers
Resource: https://rummagene.com/

Genes (168):
ABL1, AIRE, ARHGDIA, ARID4A, ARR3, ASF1A, ATF1, ATF3, ATM, BAG1, BCL3, BHLHE41, BICRA, BID, CASP8, CBL, CBLC, CCND1, CCT5, CDK9, CDKN1A, CEBPB, CHD1L, CHEK1, CREB1,
CREBBP, CSNK2B, CTNNB1, DAXX, DCTN2, DNMT1, DST, E2F1, EFEMP2, EMD, EP300, ESR2, ESRRB, FOS, G3BP2, GADD45A, GRB2, GSTM4, GTF2H4, H1-2, H2AC21, H2AX, HDAC1, HDGF, HIF1A,
HNF4A, HNRNPC, HNRNPCL1, HNRNPCL2, HNRNPCL4, HSPA4, HSPA8, IKBKG, ING4, IRF2, ITGB3BP, KAT2A, KAT2B, KIAA0408, KLF5, KMT5A, KPNA6, MAPK8, MAPKAP1, MBD2, MBD3, MDM2, MED17, MEF2C, MGMT,
MORF4L1, MYOD1, NCOA6, NEB, NKX3-2, NR2E1, NR4A2, NSD2, PABPC4, PAPOLA, PARP1, PBX1, PDGFRB, PELP1, PGR, PIAS2, PIK3CA, PML, POU3F2, PPP1CA, PRKAA1, PRKDC, PRKRIP1, PRMT5, RAC1,
RB1, RBM39, RELA, RELB, RFWD3, RNF185, RPL11, RPL22, RPS3, RPS6KA5, RUNX1, RXRA, RYK, SAT1, SATB1, SFN, SIRT1, SIRT2, SMAD3, SMARCA2, SMARCA4, SMARCC2, SMARCD2, SMURF1, SND1,
SNRPN, SNURF, SP1, SRC, SRRM2, SSB, STAT3, STAT6, STIP1, STUB1, SUMO1, SUMO2, SUMO3, TAF13, TAF1D, TAF9, TARDBP, TBP, TDG, TERF2, TGS1, THRA, THRB, TNFAIP3, TNNT1,
TOP2B, TP53, TPT1, TPT1P8, TRIM28, TRIP4, TRRAP, TSC1, UBC, UBE2I, UNC119, WDR33, WDR5, XPC, XRCC5, XRCC6, XRN2, YY1

Study: PMC3669416
